# BPIQ-I

Organism: Homo sapiens
Source: DSigDB
Evidence: kinase inhibitor profiling, RBC panel

Targets (1):
- EGFR (epidermal growth factor receptor): 3.56% of control activity at 0.5uM
